# dihydroorotate dehydrogenase activity

Organism: Rattus norvegicus
Source: Gene Ontology annotations
Aspect: molecular function
Evidence codes: IBA biological aspect of ancestor; IDA direct assay; IEA electronic annotation; ISO sequence orthology; NAS non-traceable author statement

Catalysis of the reaction: (S)-dihydroorotate + A = AH(2) + orotate.

Genes annotated directly (1):
- Dhodh (dihydroorotate dehydrogenase): enables, IDA PMID:1313236; IDA PMID:15044733; NAS PMID:7660999; IEA; 2 more

Identifier: GO:0004152
Parent terms: is a oxidoreductase activity, acting on the CH-CH group of donors
Child terms with annotated genes: dihydroorotate dehydrogenase (quinone) activity (1)
